Transcription factor: ZNF652 (zinc finger protein 652)
Species: Homo sapiens
Database: ChEA3 tissue library, heart
Content: genes co-expressed with the factor in samples of this tissue

Co-expressed genes (300):
POU2F1 MMS22L NPAT BRAF DICER1 CEP295 TNRC6B REL ZNF493 ZNF445 MYORG WAPL ZNF100 KYNU ARID2 REV3L SETD2 JMJD1C CEP350 UBN2 NIPBL MTPAP AGO3 ATXN7 SLC60A2
ZNF426 ATM MCF2L2 ALG11 ATF7IP SPEN MDM4 ZKSCAN3 PDS5B ZNF320 ERCC6L2 CEP135 REST CHD6 ICE2 BTBD7 TASOR PURB HELB NRDE2 VIRMA GOLGA2P5 ZNF429 RAPGEF6 MPHOSPH9
SMU1 ORC4 PRR14L NOPCHAP1 ATAD2B POC1B CENPC CDKAL1 TNKS CRYBB2P1 ZNF606 TUT4 BRCA2 RTTN ANKRD17 WDFY3 MRE11 GADL1 QSER1 RPAP2 MBD5 KANSL1 SCAF8 BDP1 BOD1L1
GARRE1 BIRC6 ZNF451 MTRFR ZNF776 CFAP221 SSH2 NOL9 ZNF660 TJP1 ZNF486 MYSM1 KMT2A PBX1 SSBP2 RANBP2 CAMSAP1 ASH1L POLQ RNF168 BPTF MLH3 ZNF254 POFUT3 DCAF16
ZNF844 MRPL42 SLX4IP ELF2 EMSY TCEANC2 SENP5 RALGAPA1P1 ZBTB8B ZDBF2 ZBED6 ZNF440 SMAD2 LRP6 ZNF644 ATR ZNF260 ZBTB34 GPATCH2 DDHD1 ZNF507 ZNF236 XRCC2 ZNF141 ZSWIM1
MRTFB LATS1 GPALPP1 DMXL2 KMT2E ZNF562 MYO9A MAGI3 SPAST BMPR1A ZNF544 CNTRL MSL2 ZNF460 ZNF708 ZNF543 RREB1 PCDHA4 FAM241A FAM135A SETX RAD54L2 ZBTB40 IPO9 KMT2C
PCM1 CEP95 METTL2B LIFR ECT2 FNTA RBM26 LIN54 TNRC6C GDAP2 NUP155 NR2C2 SPATA7 ZNF430 GMPS ZNF518B ICE1 SOX6 BLTP1 WDR12 ZNF318 ZNF431 ZFX CEP43 AGO1
PYGO1 SMAD9 INTS2 AL023806.1 RBL1 CSRNP3 ZNF43 CHD2 ZNF714 ZDHHC15 ZNF587 NBPF19 ZNF737 POMK PTBP2 ZNF480 ZNF207 ERVW-1 N4BP2 TMEM45A TMED8 RSF1 KIAA0825 CHD8 ANAPC1
PAAF1 ASXL2 HUWE1 SPATA6L PIAS2 DZIP3 KLF12 ZNF91 RP11-75A9.3 PUM1 KDM5A AHCTF1 DENND4C WDFY2 TPR ZNF250 ARFGEF1 HECTD1 HNRNPA1P54 PSMD10P1 DMTF1 CCDC30 ZNF792 TBC1D32 SPG11
ADAM22 ZNF678 UBR5 COA1 SENP7 CEP192 ZNF81 SIN3A KLHL15 ZNF107 CDKL5 ABI2 ZNF85 PPP1R9A ZNF483 ANGEL2 NUP153 NSD3 CILK1 TTC28 MKLN1 NT5DC3 RNFT2 FEM1B MLLT10
NCOA2 RBM33 EYS ZNF551 ZNF138 RAPGEF2 SYDE2 WDR35 UTRN ESCO2 SMG1P3 ZNF595 ZNF268 ZNF26 AMER1 C4BPB KIAA1958 ZSCAN25 ZNF623 SRFBP1 TET1 TBC1D5 LCLAT1 CYB5R5 SPATA6
SPICE1 PIK3C3 ERC1 UGT1A1 PHC3 UTP20 ANKRD36B HELZ ZNF726 PCDH7 TMEM68 CCNT2 CRNKL1 USF3 THAP5 APC MAP3K4 WTIP TBC1D31 ZBTB10 SMAD5 GRK3 TRMT10B RANBP17 OTULIN
